Gene list: PMC2481428-gb-2008-9-6-r96-S2.xls-Anni Cluster Annotation Down genes-User Case 1 Anni Cluster Annotation Down Regulated Genes
Species: Homo sapiens
Database: Enrichr library Rummagene signatures
Study: PMC2481428
Set type: gene sets mined from supplementary tables of open-access papers
Resource: https://rummagene.com/

Labelled down (41):
ABCC4 ACTA2 ACTG2 ADAMTS1 APP ATF3 C1S CCN1 CCN2 CDK5R1 CDK6 CFB CNN1 EGR1 EGR2 FBLN1 FMOD FOLH1 FOLH1B IRAG1 MGP MMP7 MYH11 MYLK NEFH
NR4A1 OGN PCOLCE2 PLN PPP1R12B PTN RAB23 RAB27A RAB27B SERPINA3 SERPING1 SLC15A2 SLC22A3 SLC4A4 TAGLN TMED10
